# electron transfer activity

Organism: Gallus gallus
Source: Gene Ontology annotations
Aspect: molecular function
Evidence codes: IBA biological aspect of ancestor; IEA electronic annotation

A molecular function representing the directed movement of electrons from one molecular entity to another, typically mediated by electron carriers or acceptors, resulting in the transfer of energy and/or the reduction-oxidation (redox) transformation of chemical species. This activity is fundamental to various biological processes, including cellular respiration and photosynthesis, as well as numerous enzymatic reactions involved in metabolic pathways.

Genes annotated directly (5):
- A0A8V0ZUL9: enables, IEA; IBA
- FDX1B (ferredoxin 1B): enables, IBA
- CYCS (cytochrome c, somatic): enables, IEA; IBA
- FDX1 (ferredoxin 1): enables, IBA
- LOC107050964 (adrenodoxin-like protein, mitochondrial): enables, IBA; IEA

Genes annotated directly: enables, IEA (12):
- ETFA (electron transfer flavoprotein alpha subunit)
- NDUFS1 (NADH:ubiquinone oxidoreductase core subunit S1)
- CYTB (cytochrome b)
- CIAPIN1 (cytokine induced apoptosis inhibitor 1)
- SDHB (succinate dehydrogenase complex iron sulfur subunit B)
- NDOR1 (NADPH dependent diflavin oxidoreductase 1)
- SDHC (succinate dehydrogenase complex subunit C)
- CYBA (cytochrome b-245 alpha chain)
- NQO2 (NAD(P)H quinone dehydrogenase 2)
- MT-CYB
- STEAP4 (STEAP4 metalloreductase)
- MT-CO3

Further genes annotated to more specific terms (23):
- AIFM2 (apoptosis inducing factor, mitochondria associated 2)
- COX1 (cytochrome c oxidase subunit I)
- ETFDH (electron transfer flavoprotein dehydrogenase)
- MT-CO1
- MT-CO2
- MT-ND1
- MT-ND2
- MT-ND3
- MT-ND4
- MT-ND4L
- MT-ND5
- MT-ND6
- ND2 (NADH dehydrogenase subunit 2)
- ND5 (NADH dehydrogenase subunit 5)
- NDUFA10 (NADH:ubiquinone oxidoreductase subunit A10)
- NDUFS2 (NADH:ubiquinone oxidoreductase core subunit S2)
- NDUFS3 (NADH:ubiquinone oxidoreductase core subunit S3)
- NDUFS7 (NADH:ubiquinone oxidoreductase core subunit S7)
- NDUFS8 (NADH:ubiquinone oxidoreductase core subunit S8)
- NDUFV1 (NADH:ubiquinone oxidoreductase core subunit V1)
- NDUFV2 (NADH:ubiquinone oxidoreductase core subunit V2)
- SURF1 (SURF1, cytochrome c oxidase assembly factor)
- UQCRFS1 (ubiquinol-cytochrome c reductase, Rieske iron-sulfur polypeptide 1)

Identifier: GO:0009055
Parent terms: is a molecular_function
Child terms with annotated genes: cytochrome-c oxidase activity (5); electron-transferring-flavoprotein dehydrogenase activity (2); quinol-cytochrome-c reductase activity (3); NADH dehydrogenase (ubiquinone) activity (17)
